Organism: Homo sapiens
Source: Gene Ontology annotations
Aspect: biological process
Evidence codes: IBA biological aspect of ancestor; IDA direct assay; IEA electronic annotation; IMP mutant phenotype; ISS sequence or structural similarity

Genes annotated directly (25):
- MIR145 (microRNA 145): involved in, ISS (part of negative regulation of cardiac muscle hypertrophy)
- TNFRSF14 (TNF receptor superfamily member 14): involved in, IDA PMID:36552785
- SYK (spleen associated tyrosine kinase): involved in, ISS; IEA
- MAP2K1 (mitogen-activated protein kinase kinase 1): involved in, IEA
- YWHAZ (tyrosine 3-monooxygenase/tryptophan 5-monooxygenase activation protein zeta): involved in, IDA PMID:31024343
- FN1 (fibronectin 1): involved in, IDA PMID:11792823
- NEK10 (NIMA related kinase 10): involved in, IMP (part of cellular response to UV-C) PMID:20956560
- ERBB2 (erb-b2 receptor tyrosine kinase 2): involved in, IMP PMID:16314522
- RRAS (RAS related): involved in, IMP PMID:24705357
- IL1B (interleukin 1 beta): involved in, IDA PMID:25204733; IBA
- PTPN6 (protein tyrosine phosphatase non-receptor type 6): involved in, IDA PMID:11266449
- EPHB1 (EPH receptor B1): involved in, IDA PMID:12925710; IDA PMID:18034775
- IL1A (interleukin 1 alpha): involved in, IBA
- BTLA (B and T lymphocyte associated): involved in, IDA PMID:36552785
- PRMT5 (protein arginine methyltransferase 5): involved in, IEA
- CCN1 (cellular communication network factor 1): involved in, IDA PMID:20675382
- STYX (serine/threonine/tyrosine interacting protein): involved in, IMP PMID:23847209; IBA
- EPHA7 (EPH receptor A7): involved in, IDA PMID:17726105
- APIP (APAF1 interacting protein): involved in, ISS; IEA
- RASGRP1 (RAS guanyl releasing protein 1): involved in, IMP PMID:23908768
- TRAF7 (TNF receptor associated factor 7): involved in, IMP PMID:29961569; IBA
- PKHD1 (PKHD1 ciliary IPT domain containing fibrocystin/polyductin): involved in, IMP PMID:17669261
- EPHA2 (EPH receptor A2): involved in, IMP PMID:20861311
- SACK1D (scaffolding CK1 anchoring protein D): involved in, IMP PMID:24736947; IMP PMID:25646692; IBA
- ZDHHC17 (zDHHC palmitoyltransferase 17): involved in, ISS; IEA

Genes annotated directly: involved in, ISS (5):
CEACAM1, FGFR2, GSTP1, LYN, ROS1

Shown not to apply (1):
- TGFBR3 (transforming growth factor beta receptor 3): involved in, ISS

Complexes and other annotated entities (1):
- B-T lymphocyte attenuator, BTLA-TNFRSF14 complex: involved in, IDA PMID:36552785

Further genes annotated to more specific terms (253):
ABCA7, ACE2, ACKR3, ACTA2, ADCYAP1, ADIPOQ, ADORA2A, ADRA1A, ADRB3, AGER, AKAP12, ALKAL1, ALKAL2, ALOX15, ANGPT1, APELA, APOE, APP, ARHGAP8, ARRB1, ARRB2, ATF3, BMP2, BMPER, BRAF,
C5AR1, CALCR, CARD9, CASR, CCL19, CCL21, CCL3, CCN2, CCR1, CCR7, CD36, CD44, CD74, CFLAR, CHI3L1, CHRNA10, CHRNA7, CHRNA9, CIB1, CNKSR3, CRKL, CRYBA1, CSF1R, CSK, CX3CL1,
CXCL17, DAB2, DAB2IP, DDR2, DDT, DENND2B, DLG1, DNAJC27, DRD2, DSTYK, DUSP1, DUSP10, DUSP15, DUSP26, DUSP29, DUSP3, DUSP4, DUSP6, DUSP7, DUSP9, EGFR, EIF3A, EMILIN1, EPHA4, EPHB2,
EPO, ERBB4, ERRFI1, EZR, F2R, F2RL1, FBLN1, FBXW7, FERMT2, FFAR4, FGA, FGB, FGF1, FGF19, FGF2, FGF21, FGF23, FGF4, FGFR3, FGFR4, FGG, FLCN, FLT4, FPR2, FSHR,
GAREM1, GAS6, GBP1, GCG, GCNT2, GLIPR2, GNAI2, GPBAR1, GPER1, GPNMB, GPR183, GPR55, HAND2, HAVCR2, HMGB1, HRAS, HTR2A, HTR2B, HTR2C, IAPP, ICAM1, IGF1, IL13, IL13RA2, IL26,
INHBA, ITGB1BP1, ITGB3, KDR, KLF4, LGALS9, LMO3, MAP2K7, MAP3K12, MAPK3, MARCO, MC5R, MFHAS1, MIF, MIR126, MIR133A1, MIR133B, MIR138-1, MIR185, MIR200C, MIR205, MIR21, MIR221, MIR23A, MIR24-1,
MIR27A, MIR27B, MIR424, MIR503, MIR519D, MIRLET7B, MISO1, MOS, MT3, MTURN, NAMPT, NDRG4, NECAB2, NELFE, NGF, NHERF1, NLRP6, NOD2, NODAL, NOTCH1, NOTCH2, NOX4, NPNT, NPS, NPSR1,
NPY, NPY5R, NRG1, NRP1, NRXN1, NTRK1, OPRM1, OR2AT4, P2RY1, P2RY6, PDE8A, PDE8B, PDGFA, PDGFB, PDGFC, PDGFD, PDGFRA, PDGFRB, PHB1, PHB2, PIN1, PLA2G2A, PLA2G5, PRKCA, PRKCZ,
PRKD2, PRXL2C, PSCA, PTK2B, PTPN1, PTPN11, PTPN2, PTPN22, PTPRC, PTPRR, PYCARD, RAMP3, RANBP9, RAP1A, RAPGEF2, RGS14, RPS6KA6, S100A7, SCIMP, SEMA6A, SEMA7A, SERPINF2, SIRPA, SIRT3, SLAMF1,
SLC30A10, SMAD4, SPRED1, SPRED2, SPRED3, SPRY1, SPRY2, SPRY3, SPRY4, SRC, SYNJ2BP, TEK, TGFB1, THPO, TIPE3, TIRAP, TLR4, TMEM219, TNF, TNFRSF11A, TNFSF11, TNIP1, TREM2, TRPV4, VEGFA,
VEGFB, WNK2, XBP1

GO term: regulation of ERK1 and ERK2 cascade
Any process that modulates the frequency, rate or extent of signal transduction mediated by the ERK1 and ERK2 cascade.
Identifier: GO:0070372
Synonyms: regulation of ERK1 and ERK2 signaling pathway; regulation of ERK1 and ERK2 signalling pathway; regulation of ERK1/2 cascade
Parent terms: is a regulation of MAPK cascade
Regulates: regulates ERK1 and ERK2 cascade
Child terms with annotated genes: negative regulation of ERK1 and ERK2 cascade (74); positive regulation of ERK1 and ERK2 cascade (189)
